# NCD3G GPCR

Organism: Homo sapiens
Source: Enrichr library Pfam InterPro Domains
Set type: genes whose proteins contain a domain or belong to a family
Resource: ftp://ftp.ebi.ac.uk/pub/databases/interpro/

Genes (13):
- GRM3 (glutamate metabotropic receptor 3)
- GRM8 (glutamate metabotropic receptor 8)
- GRM4 (glutamate metabotropic receptor 4)
- TAS1R1 (taste 1 receptor member 1)
- CASR (calcium sensing receptor)
- GRM5 (glutamate metabotropic receptor 5)
- TAS1R3 (taste 1 receptor member 3)
- GRM7 (glutamate metabotropic receptor 7)
- IPR011500
- TAS1R2 (taste 1 receptor member 2)
- GRM1 (glutamate metabotropic receptor 1)
- GRM2 (glutamate metabotropic receptor 2)
- GPRC6A (G protein-coupled receptor class C group 6 member A)
